# molecular adaptor activity

Organism: Sus scrofa
Source: Gene Ontology annotations
Aspect: molecular function
Further genes annotated only to more specific terms: 716
Evidence codes: IBA biological aspect of ancestor; IEA electronic annotation; ISS sequence or structural similarity

The binding activity of a molecule that brings together two or more molecules through a selective, non-covalent, often stoichiometric interaction, permitting those molecules to function in a coordinated way.

Genes annotated directly (9):
- AKAP9 (A-kinase anchoring protein 9): enables, IEA; IBA
- CAPN3 (calpain 3): enables, ISS
- ECPAS (Ecm29 proteasome adaptor and scaffold): enables, IEA; IBA
- LAMTOR1 (late endosomal/lysosomal adaptor, MAPK and MTOR activator 1): contributes to, IBA
- LAMTOR2 (late endosomal/lysosomal adaptor, MAPK and MTOR activator 2): contributes to, IEA | enables, IEA
- LAMTOR3 (late endosomal/lysosomal adaptor, MAPK and MTOR activator 3): contributes to, IBA; IEA
- LAMTOR5 (late endosomal/lysosomal adaptor, MAPK and MTOR activator 5): contributes to, ISS; IEA
- VPS16 (VPS16 core subunit of CORVET and HOPS complexes): contributes to, IEA
- VPS18 (VPS18 core subunit of CORVET and HOPS complexes): contributes to, IEA

Genes annotated directly: enables, IEA (69):
DHX16, MTMR4, TBC1D31, TAB3, SPPL2C, ISCU, FEM1A, PSEN1, MTMR3, ARRB2, TPX2, PPP1R3C, LYRM4, PRNP, A0A5G2Q9Z5, AFAP1, TOLLIP, ZMYND10, PTPN11, BECN1, GIGYF2, IPPK, NUBP1, COLQ, MYD88,
USP18, WWC2, IQGAP1, MPP7, GCN1, NHERF1, TRADD, PKP2, EGFLAM, PGLYRP1, OTUD4, MAPKAP1, TICAM1, MAVS, TIRAP, KDSR, PLCB3, PML, NMI, SMARCD1, JAG1, NPM1, PSMG3, TYROBP, LOX,
TELO2, CIDEB, LETMD1, AIMP2, SASH1, TAB2, IRAK2, PPP1R15A, PPP1R15B, RRAGD, DZIP1, RAB11FIP3, TRIM14, EEF1A1, RRAGC, NLRP4, SAV1, EMILIN1, ITSN1

Genes annotated directly: enables, IBA; IEA (14):
TRAF3IP3, SCIMP, REV1, CNOT1, ARRB1, CAV2, WWC3, CEP63, CAV3, WWC1, PSMG1, PAXX, AXIN1, DISC1

Genes annotated directly: enables, IBA (58):
- A0A8W4FGL5
- A0A8W4FJ75
- AKAP5 (A-kinase anchoring protein 5)
- ANAPC1 (anaphase promoting complex subunit 1)
- APBB2 (amyloid beta precursor protein binding family B member 2)
- APBB3 (amyloid beta precursor protein binding family B member 3)
- ARRDC2 (arrestin domain containing 2)
- ARRDC3 (arrestin domain containing 3)
- AXIN2 (axin 2)
- CACYBP (calcyclin binding protein)
- CAV1 (caveolin 1)
- CLEC18 (C-type lectin domain containing 18)
- CRISP1 (cysteine rich secretory protein 1)
- CRISP2 (cysteine rich secretory protein 2)
- CRISP3 (cysteine-rich secretory protein 3)
- CRISPLD1 (cysteine rich secretory protein LCCL domain containing 1)
- CRISPLD2 (cysteine rich secretory protein LCCL domain containing 2)
- DEUP1 (deuterosome assembly protein 1)
- DLGAP1 (DLG associated protein 1)
- DLGAP3 (DLG associated protein 3)
- DLGAP4 (DLG associated protein 4)
- DMD (dystrophin)
- DRAXIN (dorsal inhibitory axon guidance protein)
- DRP2 (dystrophin related protein 2)
- DTNA (dystrobrevin alpha)
- DTNB (dystrobrevin beta)
- DYTN (dystrotelin)
- FIS1 (fission, mitochondrial 1)
- GLIPR1 (GLI pathogenesis related 1)
- GLIPR1L1 (GLIPR1 like 1)
- GLIPR1L2 (GLIPR1 like 2)
- GLIPR2 (GLI pathogenesis related 2)
- IFI6 (interferon alpha inducible protein 6)
- LOC102168060
- MYRIP (myosin VIIA and Rab interacting protein)
- PCLAF (PCNA clamp associated factor)
- PCM1 (pericentriolar material 1)
- PDE4DIP
- PI15 (peptidase inhibitor 15)
- PI16 (peptidase inhibitor 16)
- PSMG2 (proteasome assembly chaperone 2)
- R3HDML (R3H domain containing like)
- RB1CC1 (RB1 inducible coiled-coil 1)
- SEM1 (SEM1, 26S proteasome complex subunit)
- SEPTIN1 (septin 1)
- SEPTIN10 (septin 10)
- SEPTIN11 (septin 11)
- SEPTIN14 (septin 14)
- SEPTIN2 (septin 2)
- SEPTIN4 (septin 4)
- SEPTIN5 (septin 5)
- SEPTIN7 (septin 7)
- SEPTIN9 (septin 9)
- SGTA (small glutamine rich tetratricopeptide repeat co-chaperone alpha)
- SGTB (small glutamine rich tetratricopeptide repeat co-chaperone beta)
- STRA6 (signaling receptor and transporter of retinol STRA6)
- TXNIP (thioredoxin interacting protein)
- UTRN (utrophin)

Identifier: GO:0060090
Synonyms: binding, bridging
Parent terms: is a molecular_function
Child terms with annotated genes: protein-macromolecule adaptor activity (736); DNA-DNA tethering activity (2); membrane-membrane adaptor activity (13)
